# cutaneous lupus erythematosus

Organism: Mus musculus
Source: Rat Genome Database disease ontology annotations
Evidence codes: EXP inferred from experiment; IAGP association of genotype and phenotype; IMP mutant phenotype; ISO sequence orthology

A lupus erythematosus that causes skin lesions on parts of the body that are exposed to sunlight.

Genes annotated directly (7):
- Ccr3 (C-C motif chemokine receptor 3): ISO PMID:21844117
- Cd40 (CD40 antigen): ISO PMID:18050371
- Cd40lg (CD40 ligand): ISO PMID:18050371
- Csf1 (colony stimulating factor 1 (macrophage)): IMP PMID:18981160
- Il17a (interleukin 17A): ISO PMID:20493423
- Tcra (T cell receptor alpha chain): EXP from CTD PMID:15086387
- Trex1 (three prime repair exonuclease 1): IAGP from MouseDO

Further genes annotated to more specific terms (7):
H2-Aa Ogg1 Sting1 Cybb Nat2 Anxa1 Samhd1

Identifier: DOID:0050169
Synonyms: subacute cutaneous lupus erythematosus
Parent terms: is a skin disease; is a connective tissue disease; is a lupus erythematosus
Child terms with annotated genes: Chilblain lupus (3); Discoid Lupus Erythematosus (8)
